GO term: migrasome
Species: Bos taurus
Database: Gene Ontology annotations
Description: A vesicular organelle that forms on retraction fibers behind migrating cells and mediates the release of cytoplasmic contents during cell migration.
Identifier: GO:0140494
Parent terms: is a intracellular membrane-bounded organelle
Aspect: cellular component
Evidence codes: IBA biological aspect of ancestor; IEA electronic annotation; ISS sequence or structural similarity

Genes annotated directly (4):
- PKD2 (polycystin 2, transient receptor potential cation channel): located in, ISS
- TSPAN9 (tetraspanin 9): located in, IEA
- EPCIP (exosomal polycystin 1 interacting protein): is active in, IBA | located in, IEA
- PKD1 (polycystin 1, transient receptor potential channel interacting): located in, IEA
